# DMS114 LUNG TenPx08

Organism: Homo sapiens
Source: Enrichr library CCLE Proteomics 2020
Set type: proteins with high abundance in a cell line or tissue by mass spectrometry
Resource: https://portals.broadinstitute.org/ccle

Genes (415):
ABCA7, ADNP, ADPRS, ADRA2A, ANP32A, ANP32E, ARL10, ARL3, ARMC6, ARMCX2, ARMCX4, ARPC1A, ASF1A, ASH2L, ASRGL1, ATAT1, ATG14, ATG4B, ATP10D, BABAM1, BAG4, BCAS3, BCCIP, BICRAL, BLOC1S2,
BOLA1, BORCS7, BUB3, C2, C2orf69, C3orf38, C7orf25, CACNA2D2, CACNB3, CADM2, CBARP, CBX8, CCAR1, CCDC117, CCDC12, CCDC167, CCDC18, CCDC88A, CCDC97, CDAN1, CDC5L, CDC7, CDCA7L, CDPF1, CETN3,
CFL2, CHD1L, CHERP, CHMP2B, CHURC1-FNTB, CIAO1, CNOT3, COL3A1, COLEC11, COMMD2, CPLANE1, CPSF7, CPT1A, CRCP, CRMP1, CROCC, CRTAC1, CRYZ, CRYZL1, CSDE1, CSNK2B, CT45A1, CTBP2, CTDP1, CUTA,
CXXC1, DCN, DCP1A, DCP2, DCTN1, DCX, DDAH2, DDHD2, DDX17, DDX42, DEK, DHX16, DNAAF10, DNAJC17, DNAJC8, DNAJC9, DNPH1, DOCK3, DPH6, DPYSL4, DRAP1, DUSP12, DYRK1B, EEF1AKMT2, EHMT2,
EIF3J, ELOB, ENY2, EPB41L4A, ERI3, FADD, FAM221A, FBXO10, FKBP4, FNBP4, FREM1, GAS1, GET3, GJA1, GLO1, GLOD4, GLRX3, GNL3L, GPATCH4, GPKOW, GPR158, GPRASP1, GPRASP2, GSTA4, GSTM2,
GSTP1, GTF3C6, HAL, HDGFL2, HEBP1, HEMK2, HGF, HNRNPA0, HNRNPDL, HNRNPU, HOOK3, HPF1, HSF2, HSPA4, HTRA2, HYAL2, IGHMBP2, IL1R2, IMMP1L, INPP5B, IRS4, ISY1, KAT14, KATNA1, KCNB2,
KDM1B, KDM4A, KDM8, KHDRBS1, KIF15, KIN, KMT5B, LRRC20, LRRC40, LRRC47, LSM1, LSM2, LTO1, LUC7L, LUC7L3, LYRM9, LYSMD1, MAP6, MARK3, MCRIP1, MED20, MEIS1, METAP2, MEX3C, MLLT10,
MOCS3, MON1A, MSTO1, MYEF2, MYH8, MYLK3, N4BP2, NAP1L1, NCBP3, NELL2, NFU1, NHEJ1, NISCH, NIT1, NKTR, NKX2-3, NONO, NPHP4, NPM3, NR2F1, NSD3, NSUN6, NUCLEOLIN, NUDC, NUDT16,
NUDT16L1, NUDT21, NUDT3, ORC6, OSCP1, OTUD3, PAFAH1B3, PAX6, PCDH9, PCGF6, PDC, PDCD5, PDCL3, PDE3A, PDE8B, PDGFA, PER1, PFDN1, PFDN4, PGLS, PHF20L1, PITHD1, PLCXD1, PLEKHA8, PLEKHM3,
PLPBP, PMVK, PNMA5, POLB, POLR1C, POLR2C, POLR2F, POLR3E, POLR3GL, POMK, PPFIA1, PPFIA2, PPID, PPIL1, PPP1R10, PPP1R3F, PPP1R8, PPP2R1A, PPP2R2D, PPP2R5D, PPP6R3, PREPL, PRG2, PRPS1, PRRX2,
PRTFDC1, PSIP1, PSMB6, PSMC3, PSMC6, PSMD10, PSMG3, PTBP2, PTBP3, PTEN, RAB28, RAB40C, RABIF, RBBP4, RBM10, RBM12B, RBM15, RBM15B, RBM17, RBM38, RBM39, RBM4, RBM6, RBM8A, RBPMS2,
RCN1, RCOR3, RERE, RIDA, RIMS1, RIOK1, RLIG1, RNF115, RNF181, RNF2, RNF216, RNF40, RNF43, RNPC3, ROBO2, RPA1, RPA2, RPA3, RPAIN, RPAP3, RUNX1T1, SACK1E, SAE1, SALL1, SALL4,
SARS2, SATB1, SATB2, SEC61A2, SEMA3D, SETD1A, SETD5, SF3B4, SGF29, SIRT1, SKP1, SLAMF6, SLC6A11, SLC6A14, SLITRK5, SLTM, SMG5, SMN1, SMYD5, SNAPIN, SNIP1, SNRNP27, SNRNP35, SNRNP48, SNRPF,
SNRPG, SNX6, SPIDR, SREK1, SRP9, SRRM1, SRSF4, SRSF5, ST13, STAG3, STAMBP, STIP1, STMN4, SUGP1, SUGP2, SUMO1, SUMO2, SUV39H2, SYCE1, SYT11, TAF13, TARDBP, TATDN1, TBC1D14, TBCB,
TCEA1, TCEA3, TDP2, TEAD4, TEX30, TFCP2, TIAL1, TM2D3, TOPAZ1, TOX, TRA2A, TRAF6, TRIM27, TRIM39, TRIM63, TRMT112, TRPM2, TRUB1, TSPYL2, TUBB2B, TUT4, TYW3, U2AF1, U2AF2, U2SURP,
UBE2B, UBE2G1, UBE2I, UBE2Q1, UBE2R2, UBE2V1, UBE2W, UBL7, UBQLN3, UBQLN4, UFC1, UNC119, UQCC6, UROS, USP13, VCY, VHL, WASF1, WDR54, WDR73, WHRN, WIZ, WNK1, WRNIP1, ZBTB3,
ZFAND1, ZFP64, ZMYM3, ZNF189, ZNF217, ZNF277, ZNF606, ZNF654, ZNF66, ZNF8, ZNF836, ZNF84, ZSCAN20, ZSCAN31, ZSWIM3
